# Cancer Of Nasopharynx

Organism: Homo sapiens
Source: Harmonizome dataset DisGeNET Gene-Disease Associations
Set type: disease
Association: gene-disease associations curated from genetic association studies
Measurement: genetic association by data aggregation from genome-wide association and other genetic association studies

Genes (124):
IGF1 CXCR4 MOK WNK1 AKT1 ERCC1 PLK1 NPAS2 CXCL8 MT2A XRCC3 AGER TNF IMMT CCND1 IL6 GORASP1 TNFRSF19 MMP2 MDM2 HLA-E PPM1D BAP1 CDKN2A MECOM
TBX2 MAP2K7 MARCKSL1 PROM1 PIK3CA EGFR IL18 IL10 IRF7 TFPI2 STAT3 SLIT2 IL23R ADAMTS9 HLA-DRB4 PDLIM7 TNFRSF10A NAA80 MMP9 SMAD3 GATA4 BBC3 BCL2 EGR1 HSP90AA1
EDNRA SAA1 RELA KIF20A PIGR ABCC1 FN1 SPP1 TP53 PHF20 LAPTM4B TRIP6 GSTM1 PIK3CD BCL2L12 RAB27B HMGA2 SMUG1 RBP1 IL12B HAT1 ETS1 RAB18 TWSG1 WIF1
F11R GSTP1 FOXO3 ANXA2 EGF WLS BPIFA1 KIF2A CYP2A6 SYT1 PIK3CB MUC5B CD44 YBX1 NPC1 EZH2 RAD51 ARID1A ERCC2 PRDM13 APC FLNA RBL2 RPA1 PIK3CG
OSCP1 PDPN CD274 XRCC1 PCDH17 SUN1 MMP1 VEGFA CRP EPCAM BTG1 SOX2 IGF1R ERBB2 HSPA4 GSTT1 BST2 NNMT NFKBIA CDH1 ARHGAP42 MDC1 HGF RASSF2

Link: https://www.disgenet.org/browser/0/1/0/C0238301
